GO term: ankyrin binding
Species: Mus musculus
Database: Gene Ontology annotations
Description: Binding to ankyrin, a 200 kDa cytoskeletal protein that attaches other cytoskeletal proteins to integral membrane proteins.
Identifier: GO:0030506
Parent terms: is a cytoskeletal protein binding
Aspect: molecular function
Evidence codes: IBA biological aspect of ancestor; IDA direct assay; IEA electronic annotation; IPI physical interaction; ISO sequence orthology; ISS sequence or structural similarity

Genes annotated directly (9):
- Slc4a1 (solute carrier family 4 (anion exchanger), member 1): enables, IPI with Ank1 (has input Ank1) PMID:17715300; IEA; ISO
- Nrcam (neuronal cell adhesion molecule): enables, ISS; ISO
- Iqschfp (Iqcj and Schip1 fusion protein): enables, IDA PMID:18550753
- Cacna1d (calcium channel, voltage-dependent, L type, alpha 1D subunit): enables, IPI with UniProtKB:Q01484 PMID:21859974; ISO; IEA
- Kcnj11 (potassium inwardly rectifying channel, subfamily J, member 11): enables, IPI with Ank2 PMID:20610380; ISO; IEA
- Sptbn4 (spectrin beta, non-erythrocytic 4): enables, IDA PMID:11807096; IEA; ISO; ISS PMID:11294830
- Ttn (titin): enables, IPI with Ankrd1 PMID:18310072; IPI with Ankrd2 PMID:18310072
- Plec (plectin): enables, IBA; ISO; IEA
- Slc8a1 (solute carrier family 8 (sodium/calcium exchanger), member 1): enables, IPI with Ank2 (occurs in heart) PMID:20610380; ISO

Genes annotated directly: enables, IEA; ISO (5):
- Ptprc (protein tyrosine phosphatase receptor type C)
- Rhag (Rh associated glycoprotein)
- Rhbg (Rh family B glycoprotein)
- Rhcg (Rh family C glycoprotein)
- Sptbn1 (spectrin beta, non-erythrocytic 1)

Genes annotated directly: enables, ISO (5):
Atp1a1 Kcnq2 Sptb Cdh1 Cltc

Genes annotated directly: enables, ISO; IEA (4):
- Flnc (filamin C, gamma)
- Scn5a (sodium channel, voltage-gated, type V, alpha)
- Obscn (obscurin, cytoskeletal calmodulin and titin-interacting RhoGEF)
- Kctd6 (potassium channel tetramerisation domain containing 6)
